GO term: cellular response to hydrostatic pressure
Species: Saccharomyces cerevisiae S288C
Database: Gene Ontology annotations
Description: Any process that results in a change in state or activity of a cell (in terms of movement, secretion, enzyme production, gene expression, etc.) as a result of a hydrostatic pressure stimulus. Hydrostatic pressure is the force acting on an object in a system where the fluid is at rest (as opposed to moving). The weight of the fluid above the object creates pressure on it.
Identifier: GO:0071464
Synonyms: cellular response to static fluid pressure
Parent terms: is a response to hydrostatic pressure; is a cellular response to chemical stress; is a cellular response to water stimulus
Aspect: biological process
Evidence codes: IDA direct assay; IGI genetic interaction; IMP mutant phenotype

Genes annotated directly (4):
- MSN4 (stress-responsive transcriptional activator MSN4): involved in, IGI with MSN2 PMID:17055490
- MSN2 (stress-responsive transcriptional activator MSN2): involved in, IGI with MSN4 PMID:17055490
- MAY24 (May24p): involved in, IMP PMID:31797992; IDA PMID:40601413
- MTC6 (Mtc6p): involved in, IMP PMID:38621657
